microRNA set: neutral L-amino acid:sodium symporter activity (GO:0005295)
Species: Mus musculus
Database: miEAA, GO Annotations indirect mature

microRNAs (8):
mmu-miR-15a-5p, mmu-miR-181a-5p, mmu-miR-1949, mmu-miR-26a-5p, mmu-miR-30e-5p, mmu-miR-34b-5p, mmu-miR-425-5p, mmu-miR-7b-5p
